# ISL1 (ISL LIM homeobox 1)

Organism: Homo sapiens
Source: ChEA3 tissue library, brain
Content: genes co-expressed with the factor in samples of this tissue

Co-expressed genes (300):
SLIT2, STMN2, RP11-1217F2.9, AL355480.3, NELL1, SKAP2, HOXC5, NRP1, HOXB5, MNX1, MLLT11, HRK, RBP1, ONECUT2, SLC5A7, P2RX3, NGFR, RUNX1T1, HOXA3, PLPPR1, ELAVL2, SFMBT2, DCX, NECTIN4-AS1, SCN9A,
SLIT3, RP11-368M16.10, MEIS1, VWC2L, KCNIP4, DPYSL2, MTND6P33, ARHGAP36, LIX1, MTND5P33, MMD, CSNK1G2P1, NRG1, ACTG1P23, C10orf95, RP11-265D19.7, SEMA3C, MAP1B, AC107081.1, ISL2, SUMO2P2, REEP1, CRMP1, SCML4, HOXA1,
AKR1C1, ELAVL4, SST, PRPH, AL022344.2, LBH, SH3BGRL2, OR51J1, TMPOP1, XKR4, ANXA2P2, RP11-132E11.4, TMSB10P1, INA, NREP, AC008914.1, SOCS2P1, CDC42, DLC1, RP5-884C9.3, NEFM, GAP43, MLLT3, TSPAN2, DUX4L45,
NEFL, ELMO2P1, HMGB1P47, PDLIM1, LDAF1, COX5BP8, AC092170.1, TSPY14P, CTD-2138O14.1, TMSB4XP8, CDH12, RP11-548K12.13, AC144838.3, RP11-157F24.1, RP11-34H11.6, AC008268.2, PTEN, SLC44A5, IL9RP4, PHOX2B, AL138706.1, AC000041.10, RAB3B, PAFAH1B3, EBF1,
UNC5C, TUBA1A, GLRA2, RP11-3M1.3, ANXA2, GFRA1, APOBR, BAZ2B, MAPRE2, CPB2, GABRA3, SLC41A2, XPR1, COX6CP17, DAAM1, ATP5PO, GRB2, LLNLF-187D8.1, HS3ST5, ALDH1A2, RP11-768G7.1, ECEL1, TMSB4XP2, RP1-315G1.1, ST8SIA6,
TAS2R46, HAUS1P3, PPP1R14C, TMCC1, SLC18A3, SCN3A, ULBP1, RP11-815I9.5, WARS1, KIDINS220, USP9YP5, KIF26A, TES, HM190170.1, TP53BP1, COX6A1, BNIP3P25, SEPTIN6, VPS45, ATP6V0B, AKAP6, NYAP2, MEGF11, XCL1, EPS8L1,
MTFR1L, TUBB3, RP11-463C14.1, RP11-301G23.1, ZC2HC1A, PRDX2, RP11-411B6.6, CNST, ATP5F1C, RP11-159F24.2, AC007347.1, RP1-223H12.5, RP11-201K10.3, STON2, AKR1C2, MEIS3P1, PCDHB2, RP11-115M14.1, RBMS3, KRTAP10-5, JPT1, BTLA, ACOT7, IRGQ, RP11-208G20.2,
SPINK5, CTD-2503O16.1, OCIAD2, SMAD1, HOXA5, DUX4L16, PTPRH, SPANXN4, PSMB6, CH17-64J14.6, RP11-433O3.1, CD200, PRAC1, TMEM132E, MANEAL, MARCHF11, AC004824.1, AC004824.2, ATP5MC1P3, DYNLT1, MTND1P6, RP5-1168A5.1, LRRC49, CTA-444M12.3, FRMD3,
RAET1K, CALHM3, TCP11X2, GNG3, DUSP4, ENOX2, TMSB10, SLC6A2, SSX7, MAFA, ASXL3, AP001052.1, QPCT, USP22, AC068724.1, MYL6, YWHAZ, RPL34P6, ZSWIM5, CPN2, B3GALNT1, ZNF385D, ASNS, ARHGAP28, TMEM176B,
ONECUT1, PBX1, IGHVIII-13-1, RP11-154P18.2, PSMC1P5, TAGLN3, STMN1, KLHL10, IHH, FOLR3, SLC17A8, UTS2B, ZNF286A, MRPL37P1, RP11-572H4.1, LA16C-349E11.1, RET, PGM2L1, PRY2, SYN3, MTRNR2L9, S100A10, GRIK1, RP11-157L3.6, RP11-758G22.1,
STARD3NL, HMGN1P28, AC007322.1, COX7A2, TCP11X1, NDUFA13, BACH2, CHRM2, RP11-814E24.3, SCB-64M4.1, ANO5, BMS1P17, UPK3BP1, AL132640.1, LDHB, WI2-2373I1.1, RXRG, RP11-404K5.1, RP13-685P2.7, ONECUT3, ANKS1A, CTB-79E8.3, CALM2, PLXNA4, RP11-307O1.1,
VAT1L, IVL, NDUFB8, RP11-775J23.2, AC131263.1, MPP3, TRBJ1-1, DUX4L17, FIGNL2, GDAP1L1, KLF7, ABCB10P4, COX7B, VDAC3, PHACTR1, BRINP3, EEF1A1P41, IDH1, GAPDHP34, IGKV2OR2-7, IGKV2OR2-7D, MTND4P22, IGKV2OR2-1, IGKV3OR22-2, LIN7C
